Organism: Homo sapiens
Source: Harmonizome dataset TargetScan Predicted Conserved microRNA Targets
Set type: microRNA
Association: target gene-microRNA associations predicted using conserved miRNA seed sequences
Measurement: association by computational motif search

Genes (311):
LIN9, PABIR2, GRIA1, ACSL6, RTN1, CABP7, TERF1, C1GALT1, SNN, CFAP44, COMMD8, TUSC3, ANGPT2, PHF11, DAZ1, DAZ3, DAZ4, SBNO1, DAZ2, KCTD18, MGAT2, LCORL, SNAPC1, CRAMP1, GABPA,
MARK1, GNPTG, OTX2, LRBA, ADAM28, PDK1, GPBP1L1, NAMPT, BNC2, SPATS2, ACVR2A, ADD3, PCGF5, PGM2, GXYLT1, MED10, SLC25A2, SGO2, MKX, SYNPR, SLC7A14, ARHGEF7, ZC3H12B, NEDD1, TP53INP1,
MATN2, AZI2, SMC6, SPOCK2, ASB3, LARP4, KCNB2, UBE2B, XYLT1, TRNT1, DPH6, MTX3, HNRNPA2B1, CPSF6, TBC1D19, GOPC, FGD3, ORC4, CACYBP, DRG1, HOXA10, ID3, CPPED1, FJX1, UXS1,
PUM2, HPGDS, PLCB1, TNFSF10, EEA1, DENND1B, NTNG1, ING2, CDH5, SLC71A2, PLEKHG6, RBMS1, MTF1, ANKRD34C, RAB2A, SCAF11, KANSL1, GNAQ, A1CF, NOVA1, TSG101, SHANK2, ATL2, RANBP9, C8orf88,
DDX5, IKZF4, FAM184A, RAPH1, TGFBR3, ZDHHC20, DBT, CNNM4, CD247, IRS1, ARHGAP35, PTPRF, MRC1, PPP3R1, CASK, PRICKLE2, SYT11, MRPS25, GPR137B, ALG6, ATXN7L3B, TIMP3, MAST4, LHFPL6, CREB1,
RAB1A, ANKRD44, PMCH, PRKAA1, NSFL1C, SLCO2B1, ADO, FGD4, GPCPD1, UBE2J1, VAMP4, NIBAN1, C5orf47, SLC39A10, SAR1B, PDE4D, SF3A3, PBOV1, UBE2D3, B3GLCT, SP3, ANKRD50, EIF2S1, MGST2, DICER1,
CHODL, PFDN4, SLC71A1, ALKBH5, SHCBP1, CBFA2T2, SPOCK1, ARB2A, CD44, GABRB3, ARL3, TRPC1, VANGL1, DGKB, FLT1, PDE10A, SAMD12, FAM204A, BAZ2A, TNN, ROBO2, PEG3, SEC63, CNTNAP2, PID1,
RICTOR, XDH, TAT, ITGB8, HECW2, PABPC5, LGI2, TENM4, STK17B, PDS5A, MKNK1, BPTF, LDHA, SMIM13, SPRY2, MTDH, CHIC1, ARK2N, FGF9, ARIH1, CGGBP1, COL4A4, AGFG1, DKK3, RAP1A,
TMEM106B, PRR16, ZMYM4, ZIC2, MLLT6, CNN3, TWF1, PRKD3, ARRB2, CPEB3, ACSF2, RCHY1, LRRC8B, NPEPPS, TBC1D12, FOXG1, ELAVL2, WASHC4, ABCD2, ANO6, MARF1, MED12L, SYNRG, ANTXR2, SMAD2,
NDST3, PYROXD1, ZFR, ATP8A2, MAGI2, BTBD7, H2AJ, KPNA4, CDK14, PRP4K, CLYBL, MYO7A, LRRTM3, ARL15, RANBP17, MTM1, GRM5, GDA, ZFHX4, H3-3B, MBOAT2, MARCHF9, CBLL1, ABL2, HMGA2,
CPEB2, AGAP1, HIC2, FRS2, DNAJA2, KHNYN, PICK1, KLHL15, KCMF1, BCAT1, USP37, GRIA4, EIF5A2, CDK6, SEMA6A, MBNL1, CERS6, PHIP, BPNT2, SPOPL, AKAP5, ZNF367, STK24, FOXO3, SRSF3,
ANK3, NFAT5, LHFPL4, CNKSR2, PURB, ZMAT3, TBC1D30, C21orf91, ERBB4, NEBL, GABRB2, C6orf89, HELZ, FOXN3, MYT1L, GDNF, CPEB4, CCNT2, RBFOX2, ICA1L, ZNF518A, TENT4B, HNRNPA3, ZYG11B, CC2D1B,
TNPO1, MLH3, PGAP1, PTPN14, TMEM242, NUFIP2, ACER3, TSHZ2, CUX1, BACE1, APBB2

Gene set: hsa-miR-491-3p
Link: http://www.targetscan.org/cgi-bin/targetscan/vert_70/targetscan.cgi?mirg=hsa-miR-491-3p
